Organism: Homo sapiens
Source: miEAA, NPInter mature

microRNAs (76):
- hsa-miR-1470
- hsa-miR-603
- hsa-miR-4251
- hsa-miR-641
- hsa-miR-3148
- hsa-miR-4290
- hsa-miR-553
- hsa-miR-548o-3p
- hsa-miR-31-3p
- hsa-miR-296-3p
- hsa-miR-186-3p
- hsa-miR-4311
- hsa-miR-1236-3p
- hsa-miR-371a-3p
- hsa-miR-449b-3p
- hsa-miR-424-3p
- hsa-miR-2278
- hsa-miR-103a-2-5p
- hsa-miR-1273c
- hsa-miR-1224-3p
- hsa-miR-622
- hsa-miR-548f-3p
- hsa-miR-4303
- hsa-miR-548e-3p
- hsa-miR-766-3p
- hsa-miR-4326
- hsa-miR-4329
- hsa-miR-548c-3p
- hsa-miR-125b-2-3p
- hsa-miR-548a-3p
- hsa-miR-548d-3p
- hsa-miR-505-3p
- hsa-miR-548x-3p
- hsa-miR-661
- hsa-miR-483-3p
- hsa-miR-146b-3p
- hsa-miR-34c-3p
- hsa-miR-770-5p
- hsa-miR-4287
- hsa-miR-1323
- hsa-miR-188-3p
- hsa-miR-154-3p
- hsa-miR-1204
- hsa-miR-1202
- hsa-miR-4282
- hsa-miR-1321
- hsa-miR-361-3p
- hsa-miR-21-3p
- hsa-miR-580-3p
- hsa-miR-17-3p
- hsa-miR-1276
- hsa-miR-377-3p
- hsa-miR-34a-3p
- hsa-miR-191-3p
- hsa-miR-3170
- hsa-miR-3156-5p
- hsa-miR-652-3p
- hsa-miR-501-3p
- hsa-miR-149-3p
- hsa-miR-4324
- hsa-miR-650
- hsa-miR-146a-3p
- hsa-miR-516a-3p
- hsa-miR-548g-3p
- hsa-miR-615-3p
- hsa-miR-548au-3p
- hsa-miR-148b-3p
- hsa-miR-449a
- hsa-miR-138-2-3p
- hsa-miR-657
- hsa-miR-1264
- hsa-miR-502-3p
- hsa-miR-152-3p
- hsa-miR-502-5p
- hsa-miR-1252-5p
- hsa-miR-148a-3p

microRNA set: MTA2
